Set: TUBGCP2
Species: Homo sapiens
Database: Harmonizome dataset NURSA Protein-Protein Interactions
Description: tubulin, gamma complex associated protein 2.  (NCBI Entrez Gene Database, 10844)
Link: http://www.ncbi.nlm.nih.gov/gene/10844
Set type: interacting protein
Association: protein-protein associations by co-occurrence of proteins in complexes recovered using IP-MS
Measurement: protein complex by immuno-precipitation followed by mass spectrometry

Genes (9):
TUBGCP3, TUBG1, TUBG2, NEDD1, TUBGCP6, TUBGCP4, TUBGCP5, MZT2B, NME7
